arrested b cell differentiation
Mus musculus (genes given as human orthologs), Harmonizome dataset MPO Gene-Phenotype Associations

inability to produce mature B cells, and accumulation of B cell precursors (Mammalian Phenotype Ontology, MP_0001802)

Link: http://www.informatics.jax.org/searches/Phat.cgi?id=MP:0001802
Set type: phenotype
Association: gene-phenotype associations from phenotyping studies of knockout mice
Measurement: association by various assays depending on phenotype

Genes (42):
- ATP11C (ATPase phospholipid transporting 11C (ATP11C blood group))
- BLNK (B cell linker)
- CD22 (CD22 molecule)
- CD74 (CD74 molecule)
- CD79B (CD79b molecule)
- DCLRE1C (DNA cross-link repair 1C)
- EBF1 (EBF transcription factor 1)
- FLT3 (fms related receptor tyrosine kinase 3)
- FNIP1 (folliculin interacting protein 1)
- FOXP1 (forkhead box P1)
- GON4L (gon-4 like)
- IGHM (immunoglobulin heavy constant mu)
- IKZF1 (IKAROS family zinc finger 1)
- IL2RG (interleukin 2 receptor subunit gamma)
- IL7 (interleukin 7)
- IL7R (interleukin 7 receptor)
- IRF4 (interferon regulatory factor 4)
- JAK1 (Janus kinase 1)
- JAK3 (Janus kinase 3)
- KIT (KIT proto-oncogene, receptor tyrosine kinase)
- LIG4 (DNA ligase 4)
- LYL1 (LYL1 basic helix-loop-helix family member)
- MAP3K14 (mitogen-activated protein kinase kinase kinase 14)
- MYB (MYB proto-oncogene, transcription factor)
- PAX5 (paired box 5)
- PIK3AP1 (phosphoinositide-3-kinase adaptor protein 1)
- PIK3R1 (phosphoinositide-3-kinase regulatory subunit 1)
- PLCG2 (phospholipase C gamma 2)
- POU2AF1 (POU class 2 homeobox associating factor 1)
- POU2F2 (POU class 2 homeobox 2)
- PRKDC (protein kinase, DNA-activated, catalytic subunit)
- RAG1 (recombination activating 1)
- RAG2 (recombination activating 2)
- SPI1 (Spi-1 proto-oncogene)
- SPPL2A (signal peptide peptidase like 2A)
- SYK (spleen associated tyrosine kinase)
- TCF3 (transcription factor 3)
- TNFRSF13C (TNF receptor superfamily member 13C)
- TNFSF13B (TNF superfamily member 13b)
- VPREB1 (V-set pre-B cell surrogate light chain 1)
- XRCC5 (X-ray repair cross complementing 5)
- XRCC6 (X-ray repair cross complementing 6)
